# L-serine ammonia-lyase activity

Organism: Gallus gallus
Source: Gene Ontology annotations
Aspect: molecular function
Evidence codes: IBA biological aspect of ancestor; IEA electronic annotation

Catalysis of the reaction: L-serine = pyruvate + NH4+.

Genes annotated directly (3):
- SRR (serine racemase): enables, IEA; IBA
- SRRL (serine racemase): enables, IBA
- SDSL (serine dehydratase like): enables, IEA

Identifier: GO:0003941
Synonyms: L-serine deaminase activity; L-serine hydro-lyase (deaminating) activity
Parent terms: is a ammonia-lyase activity
